GO term: FAD biosynthetic process
Species: Escherichia coli K-12
Database: Gene Ontology annotations
Description: The chemical reactions and pathways resulting in the formation of FAD, the oxidized form of flavin-adenine dinucleotide.
Identifier: GO:0006747
Synonyms: FAD anabolism; FAD biosynthesis; FAD formation; FAD synthesis; oxidized flavin adenine dinucleotide biosynthesis; oxidized flavin adenine dinucleotide biosynthetic process
Parent terms: is a FAD metabolic process; is a flavin adenine dinucleotide biosynthetic process
Aspect: biological process
Evidence codes: IEA electronic annotation

Genes annotated directly (1):
- ribF (bifunctional riboflavin kinase/FMN adenylyltransferase): involved in, IEA
